Disease: Hyperlactatemia
Species: Homo sapiens
Database: DisGeNET, all sources
UMLS: C0795692
Class: Disease or Syndrome

Score below 0.1, mostly text-mined (18):
ALB, SLC25A4, ATIC, BSG, CALCR, CALR, COX8A, CPOX, GYS2, MET, MUC1, SLC6A8, SLC22A2, ST3GAL5, COX5A, GDF15, TLR9, BTBD8
